Organism: Homo sapiens
Source: GenCC gene-disease validity submissions

Genes (1):
- TREM2 (triggering receptor expressed on myeloid cells 2): strong (autosomal recessive, PanelApp Australia) PMID:12080485 PMID:15883308

Disease: Alzheimer disease 17
Identifier: MONDO:0014036
